# abnormal pre-Botzinger complex physiology

Organism: Mus musculus
Source: Mouse Genome Informatics, Mammalian Phenotype annotations of single-gene genotypes

any functional anomaly of the group of interneurons within the medulla oblongata's ventral respiratory group that are important for the generation of ventilatory (inspiratory) rhythmogenesis

Genes whose perturbation gives this phenotype (6):
- Dbx1 (developing brain homeobox 1): Dbx1<tm1Tmj>/Dbx1<tm1Tmj> PMID:20680010
- Kdm6b (KDM1 lysine (K)-specific demethylase 6B): Kdm6b<Gt(XB814)Byg>/Kdm6b<Gt(XB814)Byg> PMID:23103168
- Ndn (necdin, MAGE family member): Ndn<tm2Stw>/Ndn<+> PMID:12629158
- Ndufs4 (NADH:ubiquinone oxidoreductase core subunit S4): Ndufs4<tm1.1Rpa>/Ndufs4<tm1.1Rpa> PMID:22653057
- Robo3 (roundabout guidance receptor 3): Robo3<tm1Matl>/Robo3<tm1Matl> PMID:20680010
- Slc17a6 (solute carrier family 17 (sodium-dependent inorganic phosphate cotransporter), member 6): Slc17a6<tm1.1Kldr>/Slc17a6<tm1.1Kldr> PMID:17122055

Identifier: MP:0010746
Parent terms: is a abnormal central pattern generator function; is a abnormal parasympathetic nervous system physiology
